Organism: Mus musculus
Source: MSigDB 2026.2.Mm, GO molecular function

Members (48):
- Ch25h (cholesterol 25-hydroxylase)
- Cyp11a1 (cytochrome P450, family 11, subfamily a, polypeptide 1)
- Cyp11b1 (cytochrome P450, family 11, subfamily b, polypeptide 1)
- Cyp11b2 (cytochrome P450, family 11, subfamily b, polypeptide 2)
- Cyp17a1 (cytochrome P450, family 17, subfamily a, polypeptide 1)
- Cyp19a1 (cytochrome P450, family 19, subfamily a, polypeptide 1)
- Cyp1a1 (cytochrome P450, family 1, subfamily a, polypeptide 1)
- Cyp1a2 (cytochrome P450, family 1, subfamily a, polypeptide 2)
- Cyp1b1 (cytochrome P450, family 1, subfamily b, polypeptide 1)
- Cyp21a1 (cytochrome P450, family 21, subfamily a, polypeptide 1)
- Cyp24a1 (cytochrome P450, family 24, subfamily a, polypeptide 1)
- Cyp27a1 (cytochrome P450, family 27, subfamily a, polypeptide 1)
- Cyp2a12 (cytochrome P450, family 2, subfamily a, polypeptide 12)
- Cyp2a22 (cytochrome P450, family 2, subfamily a, polypeptide 22)
- Cyp2b10 (cytochrome P450, family 2, subfamily b, polypeptide 10)
- Cyp2b13 (cytochrome P450, family 2, subfamily b, polypeptide 13)
- Cyp2b19 (cytochrome P450, family 2, subfamily b, polypeptide 19)
- Cyp2b23 (cytochrome P450, family 2, subfamily b, polypeptide 23)
- Cyp2b9 (cytochrome P450, family 2, subfamily b, polypeptide 9)
- Cyp2c29 (cytochrome P450, family 2, subfamily c, polypeptide 29)
- Cyp2c37 (cytochrome P450, family 2. subfamily c, polypeptide 37)
- Cyp2c38 (cytochrome P450, family 2, subfamily c, polypeptide 38)
- Cyp2c39 (cytochrome P450, family 2, subfamily c, polypeptide 39)
- Cyp2c40 (cytochrome P450, family 2, subfamily c, polypeptide 40)
- Cyp2c50 (cytochrome P450, family 2, subfamily c, polypeptide 50)
- Cyp2c54 (cytochrome P450, family 2, subfamily c, polypeptide 54)
- Cyp2c65 (cytochrome P450, family 2, subfamily c, polypeptide 65)
- Cyp2c66 (cytochrome P450, family 2, subfamily c, polypeptide 66)
- Cyp2c67 (cytochrome P450, family 2, subfamily c, polypeptide 67)
- Cyp2c68 (cytochrome P450, family 2, subfamily c, polypeptide 68)
- Cyp2c69 (cytochrome P450, family 2, subfamily c, polypeptide 69)
- Cyp2d22 (cytochrome P450, family 2, subfamily d, polypeptide 22)
- Cyp2r1 (cytochrome P450, family 2, subfamily r, polypeptide 1)
- Cyp2u1 (cytochrome P450, family 2, subfamily u, polypeptide 1)
- Cyp39a1 (cytochrome P450, family 39, subfamily a, polypeptide 1)
- Cyp3a11 (cytochrome P450, family 3, subfamily a, polypeptide 11)
- Cyp3a13 (cytochrome P450, family 3, subfamily a, polypeptide 13)
- Cyp3a16 (cytochrome P450, family 3, subfamily a, polypeptide 16)
- Cyp3a25 (cytochrome P450, family 3, subfamily a, polypeptide 25)
- Cyp3a41a (cytochrome P450, family 3, subfamily a, polypeptide 41A)
- Cyp3a44 (cytochrome P450, family 3, subfamily a, polypeptide 44)
- Cyp3a57 (cytochrome P450, family 3, subfamily a, polypeptide 57)
- Cyp3a59 (cytochrome P450, family 3, subfamily a, polypeptide 59)
- Cyp46a1 (cytochrome P450, family 46, subfamily a, polypeptide 1)
- Cyp7a1 (cytochrome P450, family 7, subfamily a, polypeptide 1)
- Cyp7b1 (cytochrome P450, family 7, subfamily b, polypeptide 1)
- Cyp8b1 (cytochrome P450, family 8, subfamily b, polypeptide 1)
- Fdx1 (ferredoxin 1)

Gene set: GOMF_STEROID_HYDROXYLASE_ACTIVITY
steroid hydroxylase activity
Exact source: GO:0008395
